# FARP2

Organism: Homo sapiens
Source: Harmonizome dataset Pathway Commons Protein-Protein Interactions
Set type: interacting protein
Association: protein-protein associations from low-throughput or high-throughput protein-protein interaction data
Measurement: association by data aggregation

FERM, RhoGEF and pleckstrin domain protein 2.  (NCBI Entrez Gene Database, 9855)

Genes (47):
STK3, SNX24, FAM199X, CUL2, SACK1H, HMMR, RAP1B, USP9Y, VPS13B, MCC, SACK1B, PRMT5, RASAL2, WDR5, SACK1D, PPP6R3, UBE2G2, STOX2, FAM110B, UBC, CDC42, ZSWIM8, YWHAG, DVL2, PER1,
CSNK1E, CRY1, PDZK1, ELOB, KLHDC3, CSNK1D, FAM110C, AHCYL1, AHCYL2, SAV1, SEC16A, SNX22, SRC, PRDX4, RAP1A, MTA2, UNC45A, SEC13, USP9X, ACACA, RAC1, ADAM22

Link: http://www.ncbi.nlm.nih.gov/gene/9855
